Sleep deprivation
Rattus norvegicus, miEAA, MNDR precursor

microRNAs (5):
rno-let-7b, rno-mir-10b, rno-mir-125a, rno-mir-132, rno-mir-146a
